Organism: Mus musculus (genes given as human orthologs)
Source: Harmonizome dataset MPO Gene-Phenotype Associations
Set type: phenotype
Association: gene-phenotype associations from phenotyping studies of knockout mice
Measurement: association by various assays depending on phenotype

Genes (14):
- BOK (BCL2 family apoptosis regulator BOK)
- BRCA2 (BRCA2 DNA repair associated)
- CDKN1B (cyclin dependent kinase inhibitor 1B)
- CDKN2A (cyclin dependent kinase inhibitor 2A)
- E2F1 (E2F transcription factor 1)
- ETS1 (ETS proto-oncogene 1, transcription factor)
- FAS (Fas cell surface death receptor)
- GADD45A (growth arrest and DNA damage inducible alpha)
- IL10 (interleukin 10)
- KISS1R (KISS1 receptor)
- MC2R (melanocortin 2 receptor)
- SELENBP1 (selenium binding protein 1)
- SLC22A6 (solute carrier family 22 member 6)
- VDR (vitamin D receptor)

Gene set: increased thymus weight
greater than average weight of the primary lymphoid organ that is required for maturation of T cells (Mammalian Phenotype Ontology, MP_0004955)
Link: http://www.informatics.jax.org/searches/Phat.cgi?id=MP:0004955
